Disease: retinitis pigmentosa 96
Species: Drosophila melanogaster
Database: Alliance of Genome Resources disease annotations
Description: A retinitis pigmentosa characterized by difficulty with night vision and progressive visual field constriction beginning as early as the third decade of life, but most patients retain good visual acuity into the seventh decade that has material basis in heterozygous mutation in the SAG gene on chromosome 2q37.
Identifier: DOID:0061104
Synonyms: autosomal dominant retinitis pigmentosa 96; RP96
Parent terms: is a autosomal dominant disease; is a retinitis pigmentosa
Evidence codes: IEA electronic annotation

Associated genes (1):
- krz (kurtz): implicated via orthology, IEA based on SAG (Hsa)
